Gene set: GSK690693 TTD 00008336
Species: Homo sapiens
Database: Enrichr library DSigDB
Set type: genes related to a drug: targets, kinase assay hits, perturbation signatures and literature links
Resource: http://tanlab.ucdenver.edu/DSigDB/DSigDBv1.0/

Genes (11):
- GSK3B (glycogen synthase kinase 3 beta)
- YES1 (YES proto-oncogene 1, Src family tyrosine kinase)
- PRKCQ (protein kinase C theta)
- ROCK1 (Rho associated coiled-coil containing protein kinase 1)
- PRKCH (protein kinase C eta)
- AKT1 (AKT serine/threonine kinase 1)
- PRKCD (protein kinase C delta)
- PRKCB (protein kinase C beta)
- AKT2 (AKT serine/threonine kinase 2)
- AKT3 (AKT serine/threonine kinase 3)
- PRKCE (protein kinase C epsilon)
